# neurodevelopmental disorder with involuntary movements

Organism: Danio rerio
Source: Alliance of Genome Resources disease annotations
Evidence codes: IEA electronic annotation

A movement disease characterized by delayed psychomotor development and infantile or childhood onset of hyperkinetic involuntary movements, including chorea and athetosis that has material basis in heterozygous mutation of the GNAO1 gene on chromosome 16q13.

Associated genes (2):
- gnao1a (G protein subunit alpha o1a): implicated via orthology, IEA based on GNAO1 (Hsa), Gnao1 (Mmu)
- gnao1b (G protein subunit alpha o1b): implicated via orthology, IEA based on GNAO1 (Hsa), Gnao1 (Mmu)

Identifier: DOID:0112276
Synonyms: NEDIM
Parent terms: is a autosomal dominant disease; is a movement disease; is a Neurodevelopmental Disorders
